Transcription factor: TET1 (tet methylcytosine dioxygenase 1)
Species: Homo sapiens
Database: ChEA3 tissue library, pancreas
Content: genes co-expressed with the factor in samples of this tissue

Co-expressed genes (300):
PRTG, TRIM71, NR6A1, ZNF286A, ACVR2B, MSANTD3-TMEFF1, LIN28B, TRIM24, ADAMTS19, GLDC, H1-5, H3C8, PLEKHA8, HYCC1, H2AC13, MTTP, CPN1, PLA2G12B, AKR1D1, LRP2, TLN2, H2BC10, H3C7, H3C12, AMOT,
ZFP42, AGO1, IGF2BP1, F2, H2AC7, CLDN19, FBN3, H2BC13, N4BP2, AK4, FAT3, H4C11, CCDC141, YPEL4, SALL4, FREM2, H3C13, HIC2, ZNF124, AFF2, SOX11, FLRT3, CRHBP, KDM5B, H3C15,
H3C14, RPS3AP42, PABPC4L, LIN28A, DUSP9, ZNF560, TBL1XR1, H2AC12, OTX2, CAVIN4, UNC93A, TBX20, COL4A6, DCP2, IPO5P1, RP11-275A14.1, COL26A1, OR4E1, SP8, CBX2, H3C6, APOC1, PANK1, KHDRBS2, ZNF730,
LRP6, RP11-415I12.2, ADAM3B, APOA2, CCNJ, PGAM1P9, SMLR1, C5, SLC2A3, APOA1, TGIF2, XKRX, SOAT2, LL0XNC01-131B10.2, B3GALT1, DPY19L3, PRSS35, IDH1, KEL, APAF1, ALDH6A1, PRSS12, SPHKAP, RP11-366M4.19, LAMA1,
CECR2, CTD-2265D6.2, ADGRL3, TTC6, PLSCR5, MYH10, GVINP2, ATP11C, H3C4, BMP10, DNMT3A, AK4P1, FRAS1, ZBTB34, EGFLAM, ZNF260, COL25A1, STK26, PTPN5, CGA, CNTNAP4, H3C2, SELENOP, UNC13C, SLC22A7,
DIPK2A, ADD3, GUCY1A2, DPYS, ARL5B, H2BC8, OR4K8P, H2BC27P, TF, CYP4X1, CACHD1, SESN3, PARD6G, PLG, KCNH5, ARID3B, APOB, CEBPA, LDHB, RELN, MYL3, RP1-34B20.21, TYRO3, NLRP7, DNMT3B,
CBX5, OIT3, CDH6, ASGR2, SLC30A10, CDH2, NCAPD2P1, APOE, TTN, VWCE, IGDCC4, BIN1, FZD5, LIN7A, STRADB, RP11-472F14.4, ZNF614, FGD6, H2AC4, HAO2, CBS, TESK2, SLC2A7, FZD4, MICOS10P4,
LIFR, MSH6, ZBTB46, SPMIP5, PHACTR2, SOX4, DBN1, SMARCAD1, EPHA6, SERPINH1, RP11-366M4.14, MYCL, GPR101, TEX101, DENND2C, LAPTM4B, RP11-231C18.3, COL4A5, RP11-62G11.1, H4C5, BTN1A1, GPR161, LIPC, FGB, MYCN,
RP11-654F3.1, DCPH1, KDM1A, OR4K7P, GLYATL1, MEX3A, MTF2, AC096949.1, WEE1, CAMK2D, NLGN4X, SMARCC1, PCDHB5, POMK, ACOX2, HTR1E, SEMA3D, SNCAIP, AC104131.1, CYP26A1, TEAD2, ZBTB39, TUBB3, PCDHB2, REST,
FZD7, SMIM10L2A, RP11-745H7.1, PTPN13, NREP, SYTL5, AMHR2, ZNF443, ZNF48, H2BC17, AC010970.2, HEPH, GRIP1, MEX3C, RP11-235G24.2, TBL1Y, NAALAD2, NHSL1, H2AC17, SLC51B, FREM1, CRACD, KALRN, GHR, FLRT2,
ASH2L, ZNF74, PCMTD1P2, PLCL1, AGPAT4, SLC7A3, ZNF644, ENAH, FAM151A, TCF12, ARHGAP42, DGKK, AC012078.2, SIKE1, H2BC9, UTRN, E2F5, H4C6, NIPSNAP1, SLC16A1, PCDH15, PTPRG, CEP78, PAPSS1, RO60,
H2BC6, PGA4, ADH5, CSRP2, LYPD6B, ABCA1, GREB1, H2BC7, MBL2, MEGF10, HNRNPLL, ROR2, RAP2A, RP11-213L8.1, BMP2K, JARID2, ZNF84, RP11-520B13.8, SNAI3, ACSS3, RP11-404G16.2, TMSB15A, H2AC21, TUBB2B, PITX2
